PMC6581884-mmc1.docx-0-ABL1 ABL1
Homo sapiens, Enrichr library Rummagene kinases

Study: PMC6581884
Set type: gene sets mined from supplementary tables of open-access papers
Resource: https://rummagene.com/

Genes (33):
ABL2, ACVR1B, AFF3, AKAP9, AKT1, AKT2, ALK, APC, ARHGEF12, ARID1A, ARID2, ASXL1, ATF1, ATM, ATR, ATRX, AXIN1, AXIN2, BAP1, BCL11A, BCL11B, BCL2, BCL3, BCL6, BCOR,
BCR, BLM, BMPR1A, BRAF, BRCA1, BRCA2, CARD11, CARS1
